Organism: Mus musculus
Source: MSigDB 2026.2.Mm, Mammalian Phenotype Ontology

Members (13):
Cbx2 Cdx1 Chtop Fgfr1 Hoxd1 Hoxd3 Ift140 Rarb Rarg Sh3pxd2a Tbx18 Tcf15 Tshz1

Gene list: MP_FUSION_OF_ATLAS_AND_OCCIPITAL_BONES
union of elements of the atlas and the bone at the lower, posterior part of the skull into one structure
Exact source: MP:0010728
